supramarginal gyrus, right, superior bank of gyrus
Homo sapiens, Harmonizome dataset Allen Brain Atlas Adult Human Brain Tissue Gene Expression Profiles

Set type: tissue
Association: gene-tissue associations by differential expression of gene across tissues
Measurement: gene expression by microarray

High expression (188):
NELFB, LOC399815, ADAT1, CETP, TRIB2, MGLL, ASH1L, SNRPCP2, LINC00294, KRT5, ZMYND8, PITPNM3, STK16, NOL9, METTL2B, CHST10, TARS2, ATP5MC2, ZNF641, NKPD1, CLPTM1, ASPHD1, CMTR1, CRCP, ATG7,
PGAM1, RAB6B, MFGE8, SPATA31C1, DNAJC7, SFXN5, ISY1, ZSCAN29, DHRS11, TP53, CFAP418, RANGAP1, PEBP1, PGPEP1L, DUXAP10, BRD3, MRTO4, ACACA, PDAP1, CACNG8, HNF4A, PEX5, NF2, ATF2, SPDYA,
NFAT5, TACC1, DGCR2, GOLGA3, CFAP46, SRP68, ADTRP, MTCP1, BLTP2, RBSN, CBFA2T2, CHMP4B, RABGAP1, LRRC43, PNLDC1, ACBD7, BRSK1, SIRT5, ATG13, EEF2, MRM3, EVL, RXRA, PPFIA3, PLEKHM2,
UBQLN4, TAF15, ADCY6, CDK5RAP1, HS6ST1, IL17D, DDX42, TACC2, TOX4, CCM2, ZNF839, KIF1A, SNRPGP15, ALDH1L1, OR10W1, ARHGAP35, CENPBD2P, GML, CEP170B, IMPA2, TSHZ2, TOMM40L, PHF23, SH3BP5L, SHROOM2,
ZMIZ2, LOC644172, SCYL1, UGT3A1, PFDN6, MED8, ATP6V0A1, SERF1A, BOD1L2, CTNND2, CHIT1, FRG1BP, ABHD17AP4, PEX26, RARB, GPATCH4, PGAM1P8, ZNF358, FBXL20, MBD3, ETV6, SLC30A4, SAT1, ZFR, NPHS1,
TVP23A, COA8, TACO1, PPP2R2C, AKAP11, STK35, KIRREL3, OR4C12, DHX37, ITGB1BP1, OR5T2, TEDC1, SIX6, NOS2, DBNL, RNF24, ARFIP2, SPRYD3, SPTBN2, SEC61G, GTPBP6, AARSD1, MSL3B, CAMTA2, DTL,
ARHGEF18, SLC25A18, ITIH6, PRKAR1B, MRPL12, CYP24A1, NPLOC4, VPS39, PIK3CD, RAI1, SLC4A9, ENDOV, CDK10, DAG1, CUL1, PITPNB, MPRIP, EIF4ENIF1, MYOM2, MPHOSPH8, ZFYVE9, KIAA1671, RIMS4, ENSA, WDR46,
EPN1, SOST, ADGRL1, FBXO45, PP12613, LOC344593, LONP1, ANAPC15, CHTF8, BCL2L2, RPSAP52, CACNG7, DBT

Low expression (422):
FOXN4 TMEM220 H2BC5 LOC100130093 KASH5 LOC728175 SLC10A2 ALG8 UTP20 CHRNA5 PIGU HLA-DQA2 CFAP126 TMED7 CCL19 BCL2L10 PLBD1 TMEM31 SEPSECS COL1A1 SFXN2 GPR84 LCK H2AC7 CYTIP
IRAK3 LCN6 ITGBL1 BGN ZNF300 OSM DCAF8L1 H2AC16 DNAH12 NUAK2 CYP39A1 CENPK HEXA-AS1 ADAM12 MTA2 TLR2 SLC9B1P1 ZP1 LILRB1 SOAT1 BST1 EME2 POLD1 TMEM217 LOC442517
FATE1 CALML5 IGF2BP1 STT3A NME3 CXCL17 MIR17HG ITIH2 STXBP3 TAS2R1 FKTN FMO2 GAFA1 STRA6 EXOC3L2 STPG2 CLEC17A PTCD3 WDR44 TASL NXPH4 INTS4 SUZ12 FCGR2B CERS5
NFE2L3 ATP8B4 KCNJ5 MMP9 MFAP4 PBRM1 PPP1R8 GP1BA HNRNPK SLFN11 FCF1 CD46 LETM2 SPRTN UBA6 PTGIR TRIM64EP OR13A1 NCR2 CHI3L2 CYTL1 ETAA1 ZNF311 NAMPT HEBP1
MFRP SERPINA3 FBP1 CPVL PADI6 RAB33B MTMR8 SGK1 SUGT1P1 FITM1 SAMD9 ZBTB25 MTMR11 ZNF345 FCRL5 OTULINL ATL3 TFG ATF7 CEP120 CNN2 RFX7 THOC2 MS4A4A COL28A1
TMBIM4 IGF2BP2 TMEM150A TMEM170A MYL4 DHX15 MINPP1 PIK3C2A FAM163A THAP7-AS1 PAK2 RP2 ZNF252P-AS1 SHQ1 OR5K3 OSBPL11 CCDC66 MYADM HERC3 TRA2A VAMP8 LOC729839 FOXN2 ZNF407-AS1 ADH1C
LUM MYO1H CMTM2 RUNX1 GPR150 CYP7A1 ZNF589 CASP4 PCDHB19P COX6B2 FAM120C TGIF1 TESMIN SOCS6 HOXB9 APAF1 IKZF5 C8orf82 LINC01002 APBA3 AXDND1 TXNIP POC5 BCAT2 CCNB3
MTMR7 GALC CCR5 NPM1 SYNPO2L CASQ2 SKA3 LDHAL6A MED14 PRRC1 GK5 DKFZP434F142 BAGE BTG1 MAGEA10 ALG11 BCDIN3D PSG11 SEC31A UHRF1 FAIM GPR132 ZBTB3 UGT1A9 OSTCP1
ECD AGBL3 LCE6A AFDN-DT AMBP DEFB121 GPX7 NPSA HTR1B STMP1 H2BC21 EPPK1 RDH16 TPT1 GLTPD2 PI15 LILRB3 CDC45 RRM2 FBXO43 CD27 PRPH TOR4A B3GNT8 FABP1
DERL1 MIDEAS TAGAP NYX NGFR GINS3 SASS6 TRIM16 HMCN1 HLA-L ALDH3B1 LARGE2 OR5M9 SMR3A NCAPG SRSF3 C1QTNF3 CEP85 HOXD11 AQP6 RGPD8 ZNF479 ZNF295-AS1 SLC5A12 CUBN
BUB3 LOC100286895 IRAK2 GPR15 CENPL SLC25A35 CTDP1 IRF5 OR52R1 COPG2 C4A ZNF678 GTF2IRD2P1 SH2D6 HDAC2 PPBP S100A4 CXorf38 C11orf52 RGS1 GEMIN8P4 SPATA9 CCDC77 CYP4Z2P RPL23AP82
ZNF569 UTP11 SLC13A2 FMC1 SPATC1 SPESP1 LOC401127 SPACA3 AGBL2 TRMT112 RBAKDN MAFIP DYTN TMEM37 PPIL1 LTB4R ERBB2 ZNF486 PPP1R36 RHBDD3 C2orf68 DPPA5 STYXL2 LOC340085 NKAPP1
B4GALT1 NIBAN1 NADSYN1 KRTAP19-2 FAM76A FSD2 ARL13B IL27 TEX9 HPX-2 STAG3 RNF32 TAS2R19 CLCF1 ROCK1 POLK CD163 PCDHB1 TRAPPC3L LYSET SLC71A1 GPX5 ZMYM1 TMEM41B MTREX
VCF2 DHX9 RAB20 HAND2 CD1B ZBTB2 ZBTB11-AS1 CRNN WFDC3 SERBP1 CASS4 CFAP97 LINC00602 SLC25A24 TMEM175 CDK4 SLC50A1 CRIPT COL27A1 ZNF181 CLK1 AGER CP IKZF1 KRTAP9-8
IL16 GRAMD2A KTN1 DIRC1 G6PC1 SEC61B TAL2 PEX10 RBM25 TMEM278 HLA-DPB1 ZNF561 ITPRIP CNOT9 CLDN14 IL1B CYP2A13 PAQR5 ACBD3 FOXF1 MATN2 EFCAB12 OR10A2 PIGC CNR2
C12orf75 RTTN PELP1 DNHD1 HNRNPL SLC52A1 PATE3 LOC401131 GOLPH3L KANSL1L C5orf46 OR52B6 WASHC4 HSPA6 C6orf15 MTHFS PLA2G12B POGLUT3 PLSCR3 IZUMO2 IL6ST BMS1P1 RPL23AP53 PPP1R3B SLC25A28
KLK10 H2AC19 CRACR2B UBOX5 LOC100131564 SRSF10 HLA-DPA1 PSMG4 TGIF2LY MPHOSPH10 FGF4 OSTC MANEA BNIPL H2AC17 AKAP9 KDELR1 TTC7A GPR139 PRRG2 PATL2 ZNF613
